Positive Regulation of Vascular Permeability (GO:0043117)
Homo sapiens, Enrichr library GO Biological Process 2026

Set type: genes annotated to a Gene Ontology biological process
Resource: http://www.geneontology.org/

Genes (14):
VEGFA, TJP1, TJP2, ZG16B, VEGFB, FGFBP3, TJP3, OCLN, PDE3A, ANGPT1, TGFB1, TRPV4, PDE2A, BMP6
